# positive regulation of ovarian follicle development

Organism: Rattus norvegicus
Source: Gene Ontology annotations
Aspect: biological process
Evidence codes: IMP mutant phenotype; ISO sequence orthology; ISS sequence or structural similarity

Any process that activates or increases the frequency, rate or extent of ovarian follicle development.

Genes annotated directly (4):
- Mfn2 (mitofusin 2): involved in, IMP PMID:25120590
- Ptger4 (prostaglandin E receptor 4): involved in, IMP PMID:15944932
- Rac1 (Rac family small GTPase 1): involved in, ISO
- Zp3 (zona pellucida glycoprotein 3): involved in, ISS; ISO

Identifier: GO:2000386
Parent terms: is a positive regulation of developmental process; is a regulation of ovarian follicle development
Regulates: positively regulates ovarian follicle development
